Organism: Homo sapiens
Source: Enrichr library PanglaoDB Augmented 2021
Set type: marker genes of a cell type
Resource: https://panglaodb.se/

Genes (112):
PTPRC PLEK FCGR3A ALOX5AP CEACAM4 HCK RGS18 CD244 FCER1G CLEC12A HK3 IGSF6 S100A9 MPEG1 SNX20 CD48 CYTH4 NCF1B SASH3 CYTIP LILRA2 FCN1 GPR65 FPR1 NCF2
DOK2 CD86 LRRC25 JAML TLR8 LILRA3 TNFRSF1B ARHGAP30 C5AR1 LY86 IL4R PARVG LILRA6 NCF1 GAPT TIPE2 ADGRE1 ITGAX SIGLEC9 CSF2RB LYZ CLEC7A ITGAL C1orf162 AQP9
SIGLEC7 CSF3R SIGLEC14 CD300LB CD53 S100A4 APOBR FGD2 NCF1C MCEMP1 AIF1 CD300A CTSS LILRB2 ADGRE3 ITGB2 CD1D LILRA5 CD33 S100A8 LST1 CD300LF SIRPB2 NCF4 CLEC4D
AOAH TAGAP VNN2 BIN2 PIK3R5 SIGLEC5 EVI2B TREM1 MYO1F S100A12 CCR5 CXCR1 CD300C LILRA1 RNASE6 C11orf21 FUT4 SPI1 PTAFR FPR2 TYROBP CCR1 CFP LCP2 PSTPIP1
FGR ITGAM CEACAM8 MNDA CCR2 CD80 FCGR3B LILRB3 DPEP2 NFAM1 CYBB ICAM1

Gene set: Myeloid-derived Suppressor Cells
